Organism: Mus musculus (genes given as human orthologs)
Source: Harmonizome dataset MPO Gene-Phenotype Associations
Set type: phenotype
Association: gene-phenotype associations from phenotyping studies of knockout mice
Measurement: association by various assays depending on phenotype

Genes (10):
UMOD CLDN16 SLC26A4 SLC2A9 TRPV5 ATP6V0A4 SLC4A4 AGTRAP OXGR1 CLCN5

Set: decreased urine ph
increased urine acidity (Mammalian Phenotype Ontology, MP_0009350)
Link: http://www.informatics.jax.org/searches/Phat.cgi?id=MP:0009350
